Sophoraflavanone G
Homo sapiens, Probes & Drugs

Targets (6):
- ABCG2 (ATP binding cassette subfamily G member 2 (JR blood group)): biochemical pActivity 5.65
- BACE1 (beta-secretase 1): biochemical pActivity 5.62
- CACNA1G (calcium voltage-gated channel subunit alpha1 G): cellular pActivity 6.0
- CACNA1H (calcium voltage-gated channel subunit alpha1 H): cellular pActivity 6.0
- SLC5A1 (solute carrier family 5 member 1): cellular pActivity 4.73
- SLC5A2 (solute carrier family 5 member 2): cellular pActivity 5.39
